positive regulation of chromosome segregation
Gallus gallus, Gene Ontology annotations

Any process that activates or increases the frequency, rate or extent of chromosome segregation, the process in which genetic material, in the form of chromosomes, is organized and then physically separated and apportioned to two or more sets.

Identifier: GO:0051984
Synonyms: up regulation of chromosome segregation; up-regulation of chromosome segregation; upregulation of chromosome segregation
Parent terms: is a regulation of chromosome segregation; is a positive regulation of cell cycle process
Regulates: positively regulates chromosome segregation
Child terms with annotated genes: positive regulation of attachment of spindle microtubules to kinetochore (5); positive regulation of mitotic sister chromatid segregation (3)
Aspect: biological process
Evidence codes: IEA electronic annotation

Genes annotated directly: involved in, IEA (7):
CDC6 NCAPG NCAPG2 NUMA1 RAD18 SMC4 SMC6

Further genes annotated to more specific terms (7):
- KAT2B (lysine acetyltransferase 2B)
- HNRNPU (heterogeneous nuclear ribonucleoprotein U)
- MAD2L1BP (MAD2L1 binding protein)
- RCC2 (regulator of chromosome condensation 2)
- SIRT2 (sirtuin 2)
- SKA3 (spindle and kinetochore associated complex subunit 3)
- BECN1 (beclin 1)
